Compounds and their targets, Probes & Drugs
Organism: Homo sapiens

PD145894: ICAM1 (biochemical pActivity 4.61); ITGAL (biochemical pActivity 4.61); ITGB2 (biochemical pActivity 4.61)
PD145222: ICAM1 (biochemical pActivity 4.67); ITGAL (biochemical pActivity 4.67); ITGB2 (biochemical pActivity 4.67)
PD146382: ICAM1 (biochemical pActivity 4.75); ITGAL (biochemical pActivity 4.75); ITGB2 (biochemical pActivity 4.75)
PD147101: ICAM1 (biochemical pActivity 4.82); ITGAL (biochemical pActivity 4.82); ITGB2 (biochemical pActivity 4.82)
PD145905: ICAM1 (biochemical pActivity 4.88); ITGAL (biochemical pActivity 4.88); ITGB2 (biochemical pActivity 4.88)
PD146508: ICAM1 (biochemical pActivity 4.92); ITGAL (biochemical pActivity 4.92); ITGB2 (biochemical pActivity 4.92)
PD145575: ICAM1 (biochemical pActivity 4.94); ITGAL (biochemical pActivity 4.94); ITGB2 (biochemical pActivity 4.94)
PD147608: ICAM1 (biochemical pActivity 4.98); ITGAL (biochemical pActivity 4.98); ITGB2 (biochemical pActivity 4.98)
PD145913: ICAM1 (biochemical pActivity 5.05); ITGAL (biochemical pActivity 5.05); ITGB2 (biochemical pActivity 5.05)
PD147277: ICAM1 (biochemical pActivity 5.05); ITGAL (biochemical pActivity 5.05); ITGB2 (biochemical pActivity 5.05)
PD146073: ICAM1 (biochemical pActivity 5.08); ITGAL (biochemical pActivity 5.08); ITGB2 (biochemical pActivity 5.08)
PD145693: ICAM1 (biochemical pActivity 5.13); ITGAL (biochemical pActivity 5.13); ITGB2 (biochemical pActivity 5.13)
PD146295: ICAM1 (biochemical pActivity 5.18); ITGAL (biochemical pActivity 5.18); ITGB2 (biochemical pActivity 5.18)
PD146892: ICAM1 (biochemical pActivity 5.18); ITGAL (biochemical pActivity 5.18); ITGB2 (biochemical pActivity 5.18)
PD147202: ICAM1 (biochemical pActivity 5.2); ITGAL (biochemical pActivity 5.2); ITGB2 (biochemical pActivity 5.2)
PD145635: ICAM1 (biochemical pActivity 5.28); ITGAL (biochemical pActivity 5.28); ITGB2 (biochemical pActivity 5.28)
PD242685: ICAM1 (biochemical pActivity 5.31); ITGAL (biochemical pActivity 5.31); ITGB2 (biochemical pActivity 5.31)
PD145281: ICAM1 (biochemical pActivity 5.4); ITGAL (biochemical pActivity 5.4); ITGB2 (biochemical pActivity 5.4)
PD 144795: ICAM1 (biochemical pActivity 5.4); SELE (biochemical pActivity 5.18)
PD146752: ICAM1 (biochemical pActivity 5.44); ITGAL (biochemical pActivity 5.44); ITGB2 (biochemical pActivity 5.44)
PD145512: ICAM1 (biochemical pActivity 5.53); ITGAL (biochemical pActivity 5.53); ITGB2 (biochemical pActivity 5.53)
PD146603: ICAM1 (biochemical pActivity 5.53); ITGAL (biochemical pActivity 5.53); ITGB2 (biochemical pActivity 5.53)
PD147720: ICAM1 (biochemical pActivity 5.54); ITGAL (biochemical pActivity 5.54); ITGB2 (biochemical pActivity 5.54)
PD145926: ICAM1 (biochemical pActivity 5.58); ITGAL (biochemical pActivity 5.58); ITGB2 (biochemical pActivity 5.58)
ER-49890: ICAM1 (biochemical pActivity 5.58); VCAM1 (biochemical pActivity 5.6)
PD145214: ICAM1 (biochemical pActivity 5.7); ITGAL (biochemical pActivity 5.7); ITGB2 (biochemical pActivity 5.7)
PD147900: ICAM1 (biochemical pActivity 5.7); ITGAL (biochemical pActivity 5.7); ITGB2 (biochemical pActivity 5.7)
PD147048: ICAM1 (biochemical pActivity 5.75); ITGAL (biochemical pActivity 5.75); ITGB2 (biochemical pActivity 5.75)
PD147931: ICAM1 (biochemical pActivity 5.76); ITGAL (biochemical pActivity 5.76); ITGB2 (biochemical pActivity 5.76)
PD145935: ICAM1 (biochemical pActivity 5.82); ITGAL (biochemical pActivity 5.82); ITGB2 (biochemical pActivity 5.82)
PD145945: ICAM1 (biochemical pActivity 5.89); ITGAL (biochemical pActivity 5.89); ITGB2 (biochemical pActivity 5.89)
PD146427: ICAM1 (biochemical pActivity 5.89); ITGAL (biochemical pActivity 5.89); ITGB2 (biochemical pActivity 5.89)
PD147398: ICAM1 (biochemical pActivity 5.9); ITGAL (biochemical pActivity 5.9); ITGB2 (biochemical pActivity 5.9)
PD147908: ICAM1 (biochemical pActivity 5.92); ITGAL (biochemical pActivity 5.92); ITGB2 (biochemical pActivity 5.92)
PD146638: ICAM1 (biochemical pActivity 5.96); ITGAL (biochemical pActivity 5.96); ITGB2 (biochemical pActivity 5.96)
PD146543: ICAM1 (biochemical pActivity 5.97); ITGAL (biochemical pActivity 5.97); ITGB2 (biochemical pActivity 5.97)
PD147894: ICAM1 (biochemical pActivity 6.0); ITGAL (biochemical pActivity 6.0); ITGB2 (biochemical pActivity 6.0)
PD145988: ICAM1 (biochemical pActivity 6.01); ITGAL (biochemical pActivity 6.01); ITGB2 (biochemical pActivity 6.01)
PD145915: ICAM1 (biochemical pActivity 6.02); ITGAL (biochemical pActivity 6.02); ITGB2 (biochemical pActivity 6.02)
PD146123: ICAM1 (biochemical pActivity 6.05); ITGAL (biochemical pActivity 6.05); ITGB2 (biochemical pActivity 6.05)
